Organism: Homo sapiens
Source: Alliance of Genome Resources disease annotations
Evidence codes: IAGP association of genotype and phenotype; IEA electronic annotation

Associated genes (1):
- BCS1L (BCS1 ubiquinol-cytochrome c reductase complex chaperone): implicated, IAGP | implicated via orthology, IEA based on BCS1 (Sce), Bcs1 (Dme), Bcs1l (Mmu)

Disease: mitochondrial complex III deficiency nuclear type 1
A mitochondrial complex III deficiency characterized by onset at birth of lactic acidosis, hypotonia, hypoglycemia, failure to thrive, encephalopathy, and delayed psychomotor development and that has material basis in homozygous or compound heterozygous mutation in the nuclear-encoded BCS1L gene on chromosome 2q35.
Identifier: DOID:0080111
Synonyms: MC3DN1
Parent terms: is a mitochondrial complex III deficiency
